Organism: Drosophila melanogaster
Source: FlyBase phenotype annotations (phenotypic class, or the anatomical structure affected)

Genes whose perturbation gives this phenotype (2):
- Abd-B: Abd-B<M5> (somatic clone) PMID:16319117; Abd-B<M3> (somatic clone) PMID:16319117; Abd-B<64> (ectopic, female) PMID:10648236
- smo (smoothened): smo<3> (somatic clone) PMID:10446270

Phenotype: abdominal tergite 8
Tergite of adult abdominal segment 8. It is sexually dimorphic.
Identifier: FBbt:00004797
Parent terms: is a abdominal tergite; part of adult abdominal segment 8; part of terminalia
